ZNF496 (zinc finger protein 496)
Homo sapiens, ChEA3 tissue library, heart

Content: genes co-expressed with the factor in samples of this tissue

Co-expressed genes (300):
PATZ1, DNMT3A, USP22, NUP62, EFTUD2, CCAR2, AMBRA1, SNRNP200, TSPYL3, KDM2B, HIP1, NONO, RPL10A, NELFA, HNRNPUL1, SETDB1, DCAF7, CABIN1, GEMIN4, ACIN1, SSRP1, PRRC2A, PFAS, KHDRBS1, NUP85,
PLCXD1, EIF3L, EEF2, CPSF1, POLDIP3, LARS2, DUSP16, SEMA4C, EHMT2, ZNF74, RBM23, ZNF48, RPL18, SLC25A13, EEF1G, XRCC6, TGIF2, CTPS2, TCF3, UNK, EIF4H, SMARCB1, RBM15B, PLCG1, PBX2,
MCM7, RNF44, BUD13, NUP210, TRIM28, DHX30, SDK1, GTF3C1, IST1, IMPDH2, NISCH, SMARCA4, BLMH, ABCF1, CAD, BOD1, LLGL1, SMO, HNRNPC, NOA1, RPL12, RRP1B, RPL29, POGK, PARD6G,
NAT10, MMS19, ZBED4, SEPTIN9, CBFA2T2, ZNF740, SF3B2, LMNB2, LIG1, MCM2, NOLC1, TTI1, LLGL2, SLC5A6, RTKN, ZBTB5, RGS12, HDGF, LMNB1, GTF2IRD1, BRD8, EWSR1, IGF2BP2, KDM1A, CRKL,
FOXRED2, CHD8, DDX11, RPS18, NFRKB, HDAC6, MOV10, ASXL1, WDR59, NUP188, ABCD4, INCENP, PHF13, KIF21B, GCN1, PIAS4, PDCD11, SUDS3, JPT2, PHRF1, ARHGAP19, NINL, BAG6, XPO7, UBE2O,
QARS, MED28, RNPS1, FBL, RPS5, CTDSP2, GTF3C2, ZMYM3, PLEKHH1, CACHD1, STRN4, HNRNPK, DDX42, FBXO46, MSL1, WDR5, MKS1, PRPF6, CAMSAP1, ATXN7L3, CPSF7, TRIM24, ATXN7L3B, MEX3A, RCOR2,
TOMM20, MEX3D, WDR6, RTCB, ITM2C, ALDH7A1, PI4KA, B4GALNT4, ZMYND8, FBXL12, PIP4K2B, PRPF8, ZNRF3, SF3A3, EXOSC2, RNF216P1, SNX5, DNM1, DDX19A, RPS17, IPO9, HMGB3, STK35, MSH6, NYNRIN,
CCT2, PJA1, EDC3, RUVBL1, XRCC5, CAMSAP3, TTLL4, POLR1D, ZBTB12, EIF3D, RPS7, KCTD15, PRMT6, SOX12, IGSF3, SYNGAP1, ERBB3, RNF4, KHSRP, AUTS2, SLC25A5, PRPF19, SNRPA, CUL7, SEPTIN8,
RPS2, MATCAP1, CFDP1, KIFC1, VARS2, DOT1L, FGD1, DHX34, HMGN1, BCL9, MED12, RNASEH2A, ZNF618, UBA1, VANGL2, MACROH2A2, LDB1, SLC25A6, DIDO1, TNPO2, EIF3F, ZNF516, PRPF38A, CTNND1, RPS12,
WDR91, CKAP5, PAFAH1B3, CSTF1, APEX1, MGAT3, INTS1, ALYREF, SAE1, CDC42BPG, NET1, ZNF532, NIPSNAP1, SACK1H, SPIN1, SERBP1, TRIM27, SUGP2, POLR2D, PRKCZ, SMPD4, SFPQ, CRTC1, CHD4, CMTM4,
HNRNPF, NLE1, RCOR1, SMARCD1, CCT8, SRSF2, GPR173, CCDC97, PRR12, GPRIN2, FBXO10, IFT140, MCM6, SMC3, QPRT, NCAPG2, SPAG5, MDFI, RBM12, NUDT10, ARHGAP39, GYG2, INAVA, KPNA2, GMPS,
LRRC41, SIN3A, LRRC61, ZBTB34, EFNA2, AXIN2, XAB2, LAS1L, TOP3B, TENM3, OGG1, PAK4, GGA2, DDX50, PNMA8A, RPL24, LUC7L, PAICS, NAA40, ZNF512B, ARMCX2, ZIK1, EXOC7, MVB12B, GSTZ1
